PYCR1
Homo sapiens, Harmonizome dataset Pathway Commons Protein-Protein Interactions

pyrroline-5-carboxylate reductase 1. This gene encodes an enzyme that catalyzes the NAD(P)H-dependent conversion of pyrroline-5-carboxylate to proline. This enzyme may also play a physiologic role in the generation of NADP(+) in some cell types. The protein forms a homopolymer and localizes to the mitochondrion. Alternative splicing results in multiple transcript variants. [provided by RefSeq, Aug 2013] (NCBI Entrez Gene Database, 5831)

Link: http://www.ncbi.nlm.nih.gov/gene/5831
Set type: interacting protein
Association: protein-protein associations from low-throughput or high-throughput protein-protein interaction data
Measurement: association by data aggregation

Genes (670):
VARS1, UBR4, NUCLEOLIN, RPS7, CFL1, RPL38, PTPN11, TCERG1, PSME3, DDX17, DECR1, MTREX, KRT19, COX6C, ARPC3, FSCN1, PRDX2, MCM4, FASN, DBN1, XPO5, CYFIP1, PSMA7, RPL4, LARS1,
MACROD1, ATP5F1B, MACROH2A1, SSR4, MYBBP1A, RANBP1, COPE, YME1L1, GTF2B, ACAT1, RBMX, IPO7, RPL19, HACD3, PRPF6, SNRNP70, MYO1B, VPS35, RPS24, CLTC, YWHAE, PAFAH1B3, NONO, CCAR1, KIF2A,
SDHA, ACLY, MYO18A, FUBP3, TTLL12, ANKRD17, VPS4A, GAPDH, AIFM1, PHB1, UBE3C, RPL17, RPS27, GP1BB, HSPD1, TUBB6, LSM3, HSPE1, ACTC1, MDN1, ERLIN1, DDX1, H2BC3, AP1G2, YBX1,
YWHAB, HIP1R, TARDBP, MEMO1, SF1, RAP1B, YWHAZ, MAPK1, MBNL1, S100A7, RPS9, DRG1, PSMD12, SLC25A5, WDR5, CD2AP, MYL1, BLVRB, GANAB, HSPA1B, SDHB, HNRNPR, RPL10, CYCS, SF3B2,
ACTG1, RPS16, HNRNPA3, PSMC6, PCMT1, PYGB, RBM14, ACTR3, AIMP2, HMGB2, XRCC6, PKM, SRSF1, MSH2, EEF1D, EEF1G, CAPNS1, EIF3A, SLC2A1, PNP, MRPS23, VIM, PPT1, PTPN23, RPS8,
SYK, GMPS, HSPA8, RPL24, CHMP4B, TOMM34, IGF2BP2, NEDD8, PSMD13, NUDC, RPS11, NTPCR, AP2A2, PDCD6, UBAP2L, CHD4, XPO1, H2AC19, ADAMTSL4, RPS2, RPS28, DDX18, CCT8, AP2S1, SF3B3,
IMMT, VDAC2, LYPLA1, ZYX, BNIPL, UTP18, ATP2A2, DNM2, PIN1, ESD, ALYREF, HSP90AB1, VAMP8, SLC25A1, MMS19, PPP2R1A, UBE2M, DDB1, H2BC13, MYO1C, YES1, IGKC, CTSH, S100A8, CLIC1,
CACYBP, SYNCRIP, NUP133, GNAI3, RPS20, KIDINS220, NAPA, PGM3, ITGA4, XRCC5, IARS1, MTHFD2, DDX42, CAPZB, PPIH, IGHA1, SRP9, CCT7, UPF1, PSMD9, FERMT3, PARP1, MRPL43, RAVER1, H4C6,
QKI, RBM4, RPN1, ACTB, EFTUD2, RPS3A, PPID, DDX5, RAB35, PRDX1, RPL18A, NDUFS1, AP2A1, HBE1, RPS21, SARS1, ATP5F1A, PICALM, RPL6, MALT1, SEPTIN7, NUP155, MYO6, TYMS, MYO1D,
MAPRE1, DHX16, DHX30, TUBG1, MARS1, DDX39B, STOM, GART, PDCD6IP, KIF2C, EPS15, PDHA1, PHF5A, ACTR2, STIP1, PSMB2, PSMD3, SRSF6, PPP1CB, MAX, PAICS, MCM2, VCL, EPN1, ATXN2L,
SDCBP, RPS23, RPL21, PCBP1, PDCD10, GCN1, PRMT5, NUP160, RPL32, ACOT9, ITSN2, LRRC47, EIF4G2, PRDX6, EEF2, DIS3, IST1, NSUN2, CCT5, CNP, FARSB, RPS4X, GLRX3, CCT2, SLC25A6,
RARS1, RPLP0, CAPRIN1, ABCE1, KPNB1, NOMO2, MDC1, VCAM1, DAZAP1, G3BP1, PLEC, FCHO2, FLNB, HNRNPDL, EIF3D, MOGS, RPL18, HNRNPH1, SFPQ, DPM3, SMCHD1, MYL6, COQ8A, PFDN2, RAC2,
ALDH8A1, WASF2, RNF2, RAB10, CHCHD3, MCM5, SEC23B, EMD, RPL11, CTSD, HELLS, NDUFA2, EIF2S1, MIF, CYFIP2, RPS5, RUVBL2, LMNA, BUB3, LDHA, SLC25A22, CSNK2B, DDX3X, TRIO, CAPZA1,
AURKA, TRAP1, CDK2, GRB2, SENP3, TUBB4B, HNRNPU, RPL31, RSL1D1, SNRPF, HNRNPAB, PTGES3, SPTBN1, SSRP1, IGF2R, CNOT1, LYPLA2, SMARCA5, ETF1, SFXN1, DYNC1H1, SRI, RAN, ACTR1B, UBE2NL,
EIF4E, HSD17B10, PCM1, STAT5B, EDC4, PCBP2, TBC1D15, ESYT1, SND1, NQO1, PTBP1, CCT6A, NUP214, EEF1B2, SNRNP200, MSH5, IPO5, LONP1, PSMD2, SART3, SLC25A11, CDK2AP2, HSPA9, NUP107, HADHA,
PSMC5, DIAPH1, ACSL5, KRT6A, RPS14, MDM2, DNAJA1, VDAC1, SCRIB, SMARCA4, APRT, RPL12, PIK3R2, BAG3, INPPL1, TUBA1A, ARL2, AARS1, UBC, RPS6, FUBP1, HSP90AA1, EIF3L, SLFN5, TTC9C,
LDHB, GOLGA7, PABPC4, UCK2, PRPF3, SNX3, NDUFS3, POLD1, IGHG1, TXN, ATP5PO, CORO1C, PSMD6, RPA1, AK2, NCLN, HEATR1, HNRNPL, WDR36, RCC1, HBG1, LAS1L, ATP5ME, CHMP2A, CSNK1A1,
SNRPD1, PHGDH, RPL35, HNRNPA2B1, RPS18, H1-10, HSPA5, HNRNPC, VCP, YTHDF2, NDUFB4, TAGLN2, PFN1, CSE1L, KHSRP, FARSA, HK1, PSMA4, RCC2, CPSF6, GTF2I, PTCD3, HP1BP3, RPL23A, PSMD11,
ALDH18A1, MATR3, RPL5, HMGA1, WASF1, U2AF2, HNRNPA0, CLTA, SLIRP, RPL22, APOE, COPG2, PES1, RPL14, SRP14, NOP56, ARF5, RPS15A, LDHAL6A, SRSF9, EIF4G1, IGF2BP1, SRM, EIF4A3, ITGA5,
RAC1, AP2M1, RPL7A, ILF2, CUL3, RPL26, FKBP4, LRRK2, MYH9, MRPL19, KPNA2, ACP1, RPL10A, VASP, RBM39, MACF1, RAP2B, NAA38, EIF3E, MCM3, EIF3I, RBM3, ACTA1, RPL13A, SAMHD1,
PPP1CC, SNRPD2, PTGS2, HNRNPH3, DDX6, FLOT1, EPS15L1, PHB2, TP53, STON2, ACSM3, LGALS1, CAPN1, RPL15, SEC31A, PPA1, HK2, IQGAP3, KRT16, PGAM5, MRTO4, TPR, COPA, KRT2, YARS1,
CKAP5, TOP1, MYC, NAT1, AFG3L2, ELAVL1, AP3B1, ALDOA, MAGED2, AHCY, TUFM, HBG2, CBL, BOLA2, HNRNPK, SEC24B, DAB2, CAD, LRRC59, ATAD3A, NUDT21, CNBP, PCNA, DNAJC7, RPS19,
MTHFD1, HNRNPM, TOP2A, ACO2, ATP5F1C, H1-4, GALK1, KRT8, RPL23, SCAP, SUZ12, TARS1, FLNC, RPS3, CCT4, HSPB1, RPSA, SPTLC1, NAA15, SLC25A4, EPRS1, UBL5, HBZ, EIF3K, FUS,
PFKP, CAMK2G, PRPF8, NUP93, TIAL1, AP2B1, EIF4H, THOC1, PFKL, PMVK, RTRAF, MCM7, HBA2, RFC4, QARS, CDK1, PI4KA, KRT9, RPS4Y1, MAP4, PRRC2C, ANKHD1, RPS26, PPIA, RPS13,
PSMD5, PUM1, SAR1B, TMPO, COASY, RO60, NUP188, DDOST, GSTP1, ARCN1, PSMA1, HNRNPD, ANXA1, PPP1CA, AKR7A2, CCT3, TFAM, RPL3, DHX15, PRKDC, RACK1, CCNT1, ANP32B, HIP1, LARP1,
STMN1, RPL13, NUP210, CBX3, DARS1, EBNA1BP2, DDX21, ACTN4, HSPH1, FLNA, LMNB1, SUMO2, TCP1, NACA, VAPA, EIF3C, LRPPRC, BYSL, HNRNPA1, AFDN, PABPC1, CALML5, SNRPD3, SMAP1, TNPO1,
VTA1, CPSF7, PRMT1, CRKL, TOR1AIP1, RPL30, PPIL1, GNB1L, TUBB, DNMT1, LBR, CIRBP, FBL, GSTK1, RPL7, PSMB1, BMI1, H3-4, YLPM1, SEC24C
